Phenotype: Abnormal pancreas morphology
Species: Homo sapiens
Database: Human Phenotype Ontology gene annotations
Identifier: HP:0012090
Synonyms: Abnormality of pancreas morphology; Abnormally shaped pancreas
Parent terms: is a Abnormality of the pancreas
Child terms with annotated genes: Annular pancreas (26); Pancreatic cysts (37); Pancreatic pseudocyst (5); Pancreatic calcification (8); Pancreatic dysplasia (2); Hyperechogenic pancreas (5); Abnormal pancreas size (36); Abnormal pancreatic duct morphology (5); Splenopancreatic fusion (1); Pancreatic steatosis (2); Nesidioblastosis (1); Pancreatic fibrosis (23); Pancreatic atrophy (1)

Genes with this phenotype in their diseases (2):
- CP (ceruloplasmin): Aceruloplasminemia (ORPHA:48818, occasional)
- DIS3L2 (DIS3 like 3'-5' exoribonuclease 2): Perlman syndrome (ORPHA:2849, frequent)

Further genes annotated to more specific terms (108):
SPEN, CSPP1, NPHP3, HSPG2, INS, SBDS, PDPN, RPGRIP1, DNAJB11, MYCN, APPL1, PAX4, SLC29A3, TXNDC15, GANAB, GATA6, CASR, TCTN1, PRKCZ, FOXF1, RECQL4, TCTN3, FOCAD, PRSS1, HNF4A,
PRSS2, TMEM216, WNT7B, PTRH2, ALG9, CNOT1, TMEM237, DNAJC21, KCNQ1OT1, CTRC, SKI, BICC1, SLC37A4, GABRD, TMEM107, HNF1A, ZMYM3, RFX6, CPA1, TCTN2, KLF11, STAT3, CFTR, PDX1, LHX1,
RBM8A, TRPV6, FBXO22, IGF2, SETBP1, PTF1A, FANCD2, CEL, B9D1, OFD1, DYNC2I1, KCNAB2, SPOUT1, RPGRIP1L, ASXL1, PRDM16, GCK, PKD2, ZNF808, FLNB, CC2D2A, XPNPEP3, STRA6, CEP290, UBE4B,
NEUROD1, HNF1B, RERE, SPINK1, ALG5, CASZ1, TMEM67, TMEM231, MMP23B, SIK3, GLIS3, KCNQ1, GeneID:105259599, KCNJ11, IFT140, CDKN1C, LUZP1, DZIP1L, VHL, TELO2, MKS1, PKHD1, BLK, ABCC8, FLI1,
CCND1, EFL1, NEK1, B9D2, PKD1, WDR19, PSMD12, NEK8
